# regulation of phospholipid metabolic process

Organism: Homo sapiens
Source: Harmonizome dataset GO Biological Process Annotations 2025
Set type: biological process
Association: gene-biological process associations from curated gene annotations
Measurement: association by literature curation

Any process that modulates the frequency, rate or extent of phospholipid metabolic process. (Gene Ontology, GO_1903725)

Genes (10):
ABCA3, DNAJC19, GNB3, MFSD2A, MTMR1, MTMR2, MTMR3, MTMR9, PHB2, SYCP2

Link: http://amigo.geneontology.org/amigo/term/GO:1903725
